Organism: Homo sapiens
Source: Harmonizome dataset GeneSigDB Published Gene Signatures
Set type: PubMedID
Association: gene-PubMedID associations by PubMedID of publication reporting gene signature
Measurement: association by data aggregation

Genes (28):
- AP5S1 (adaptor related protein complex 5 subunit sigma 1)
- CA2 (carbonic anhydrase 2)
- CSTPP1 (centriolar satellite-associated tubulin polyglutamylase complex regulator 1)
- DSCC1 (DNA replication and sister chromatid cohesion 1)
- EHHADH (enoyl-CoA hydratase and 3-hydroxyacyl CoA dehydrogenase)
- FXN (frataxin)
- HBA1 (hemoglobin subunit alpha 1)
- HBB (hemoglobin subunit beta)
- JUN (Jun proto-oncogene, AP-1 transcription factor subunit)
- LLGL2 (LLGL scribble cell polarity complex component 2)
- LMF1 (lipase maturation factor 1)
- MUM1
- MYH10 (myosin heavy chain 10)
- NT5DC2 (5'-nucleotidase domain containing 2)
- PKIG (cAMP-dependent protein kinase inhibitor gamma)
- PLS3 (plastin 3)
- POLE (DNA polymerase epsilon, catalytic subunit)
- PPP4R3B (protein phosphatase 4 regulatory subunit 3B)
- PTGS2 (prostaglandin-endoperoxide synthase 2)
- SCN10A (sodium voltage-gated channel alpha subunit 10)
- SHQ1 (SHQ1, H/ACA ribonucleoprotein assembly factor)
- SMARCAL1 (SNF2 related chromatin remodeling annealing helicase 1)
- TAP1 (transporter 1, ATP binding cassette subfamily B member)
- THOP1 (thimet oligopeptidase 1)
- TMSB15A (thymosin beta 15A)
- TRMT1 (tRNA methyltransferase 1)
- URB1 (URB1 ribosome biogenesis factor)
- ZBTB16 (zinc finger and BTB domain containing 16)

Set: 15955831-SuppTable4
Study: PMID:15955831
Link: http://genesigdb.org/genesigdb/signaturedetail.jsp?signatureId=15955831-SuppTable4
